Organism: Homo sapiens
Source: Enrichr library Rummagene signatures
Set type: gene sets mined from supplementary tables of open-access papers
Resource: https://rummagene.com/

Labelled down (1079):
AAMP, ABCB7, ABCF1, ABHD2, ACAA2, ACACA, ACACB, ACBD3, ACIN1, ACSL3, ACSM3, ACTR3B, ACVR2B, ADNP2, AFMID, AGO2, AHCY, AHCYL1, AIP, AK2, AKAP13, AKAP17A, AKAP17BP, AKAP8L, ALDH18A1,
ALDOA, ALDOC, ALKBH2, ALKBH7, AMD1, AMOT, AMOTL2, ANAPC11, ANKRD10, ANKRD9, ANKZF1, AOC3, AP1S2, AP1S3, AP3S1, APEX1, APLN, APMAP, APOBEC3B, APOBEC3D, APOBEC3F, APOBEC3G, APOBEC3H, ARF1, ARF5,
ARF6, ARFIP2, ARHGAP19, ARHGAP23, ARHGAP29, ARHGAP33, ARID1A, ARID5A, ARID5B, ARIH1, ARL6IP1, ARMC10, ARTN, ASAH1, ASIC1, ASXL1, ATAD1, ATAT1, ATF3, ATG101, ATG9A, ATP1A1, ATP1A3, ATP1B1, ATP5MC1,
ATP5MC2, ATP5MJ, ATP8B1, AURKB, AZIN1, B2M, B3GAT3, B4GALT3, BACE2, BAG6, BAMBI, BANF1, BBC3, BCAS3, BCAT2, BCL6, BCL9, BCO2, BCS1L, BHLHE40, BNIP3L, BRD8, BSDC1, BTF3, BUB3,
BYSL, BZW2, C1QBP, C2CD2L, CABIN1, CACNB4, CADM4, CAMLG, CAMSAP3, CAPRIN1, CASZ1, CAV1, CBFA2T2, CBLL1, CBLL2, CBX1, CBX8, CCDC112, CCDC12, CCDC28A, CCDC77, CCDC9, CCN1, CCN2, CCNT1,
CCT3, CD164L2, CD44, CDC20, CDC25B, CDCA4, CDCA7L, CDH24, CDK2AP2, CDK7, CDKN1B, CDKN1C, CDKN2D, CDON, CDR2, CDT1, CDV3, CENPV, CENPX, CEP170, CEP57, CGN, CHCHD6, CHD3, CHD7,
CHERP, CHMP2A, CHP1, CHST7, CIC, CIRSR, CITED2, CKMT1A, CKMT1B, CKS2, CLCN6, CLDN12, CLDN4, CLDN7, CLDND1, CLINT1, CLK2, CLK3, CLK4, CLNS1A, CLPB, CLU, CMBL, CMTM8, CNBP,
CNN3, CNNM2, CNTNAP1, COLGALT1, COPE, COPG2, COPS2, COPZ1, COQ8A, COX10, COX4I1, COX5A, COX6B1, COX7C, COXFA4, CREBRF, CRKL, CRY2, CS, CSDE1, CSNK1E, CSNK2A1, CSNK2A2, CSNK2A3, CSRNP1,
CSRP2, CTCF, CTDNEP1, CTDSP2, CTNNBL1, CTU1, CUL4B, CUL7, CUTA, CUTC, CWC27, CWF19L2, CXADR, CXCR4, CXXC1, CYB5B, CYP27B1, DACT1, DAGLB, DAPK3, DARS1, DAZAP2, DBP, DCAF11, DCTN3,
DCTPP1, DDOST, DDX41, DDX49, DDX50, DDX54, DEF6, DEPP1, DHCR7, DHPS, DHX15, DHX38, DHX40, DKK1, DLG4, DMAC2, DNAH14, DNAJB1, DNAJB2, DNAJB5, DNMBP, DPF2, DPM3, DPP3, DRAM2,
DTX2, DUSP1, DUSP5, DUSP8, DUSP9, E2F8, EARS2, EBP, EBPL, ECSIT, EDA, EEF1A1, EEF1A1P5, EFCAB14, EFNA3, EHMT2, EIF1B, EIF2AK1, EIF2D, EIF3A, EIF3D, EIF3E, EIF3F, EIF3G, EIF3H,
EIF3I, EIF3K, EIF3L, EIF3M, EIF4A2, EIF4A3, EIF4B, EIF4E2, ELAVL1, ELF3, ELOVL5, EML2, EPCAM, EPHX2, EPS8, ERGIC3, ERI1, ERMP1, ETS1, ETV3, EXOC4, EXOSC5, EXTL3, EYA3, F11R,
FA2H, FABP6, FAHD2A, FAHD2B, FAM117A, FAM117B, FAM234B, FAM76A, FASTKD4, FAU, FBL, FBLN2, FBXL15, FBXL20, FBXO31, FBXO32, FBXO33, FBXW2, FCHO1, FDFT1, FGFR4, FHIP1B, FOSB, FOXJ3, FOXK1,
FRAT2, FRK, FSCN1, FTL, FUNDC2, FXR1, FYTTD1, GABARAPL1, GABARAPL3, GABRD, GAD1, GANAB, GAPDH, GARRE1, GBF1, GDE1, GEM, GID4, GIPC1, GKAP1, GLRX, GLRX5, GMCL1, GMCL2, GNAI1,
GNB1, GNB2, GNL1, GNL2, GNL3, GOLGA2, GOLT1B, GPAT4, GPBP1, GPC3, GPN3, GPRC5B, GPX8, GRPEL2, GSE1, GTF2F1, GTPBP1, H1-2, H2AZ2, H3-3A, H3-5, HABP4, HACL2, HADH, HAUS4,
HCFC1, HCFC1R1, HDAC5, HDGFL2, HDHD5, HEBP1, HECA, HERPUD1, HES1, HIGD2A, HIGD2B, HK2, HLA-DMA, HMG20B, HMGB2, HMGCR, HMGXB3, HNRNPA1, HNRNPA1L2, HNRNPA1L3, HNRNPC, HNRNPCL1, HNRNPCL2, HNRNPCL4, HNRNPDL,
HNRNPF, HNRNPUL1, HSBP1, HSP90B1, HSP90B2P, HSPA5, HSPB1, IDH3G, IFITM2, IFITM3, IFNLR1, IGBP1, IGBP1C, IGF1R, IGSF8, IL1RAP, ILF2, IMP4, IMPDH2, INAFM1, INCENP, ING1, INPP4B, INSIG1, INTS13,
IPO5, IPO7, IRF6, IRS2, ISG15, ITM2C, ITPRID2, IVNS1ABP, JMJD1C, JMY, JPT1, JUN, JUND, JUP, KARS1, KAT5, KAT6A, KAT7, KAT8, KCNQ2, KDELR1, KDM1A, KDM5A, KGD4, KHDC4,
KIAA2013, KIF18B, KIF20A, KIFC1, KLF16, KLF4, KLF6, KLF9, KLHL24, KLHL26, KMT5C, KRT10, KRTCAP3, KTN1, KXD1, KYAT1, L3MBTL3, LAMB1, LAPTM4B, LCORL, LDAF1, LDHB, LENG8, LEPR, LETMD1,
LINS1, LIPA, LIPG, LIX1L, LMNB2, LNX1, LRATD2, LRRC47, LRRC59, LRRC8A, LSM12, LSM14A, LSM2, LSM7, LTA4H, LUC7L2, LUZP1, LYRM4, MAFF, MAN1A1, MAN2A1, MANBA, MAP1S, MAP2K3, MAP3K13,
MAPT, MARCHF6, MAST1, MAZ, MB21D2, MBD6, MBNL2, MBP, MCRIP2, MDC1, MDH2, MDM4, MECP2, MED15, MEF2D, METTL9, MFF, MICA, MICB, MID1, MIDN, MISP, MKRN1, MKRN4P, MMUT,
MNT, MORF4L1, MOSPD1, MPG, MPV17L2, MRFAP1, MRFAP1L1, MRGBP, MRPL10, MRPL2, MRPL4, MRPL43, MRPL45, MRPL48, MRPS21, MRPS27, MRPS30, MRPS34, MSL2, MSMO1, MSN, MTA1, MTF1, MTX1, MXD3,
MXD4, MXI1, NAA38, NAA80, NACA, NAMPT, NAP1L1, NARF, NARS2, NBR1, NCAPD2, NCBP2, NCBP2L, NCKIPSD, NDUFA10, NDUFB7, NECTIN2, NEDD4L, NEDD9, NEK6, NELFA, NELFB, NF2, NFATC4, NFYA,
NHP2, NIPSNAP1, NLGN2, NMT2, NOA1, NOAZFP, NOB1, NOC2L, NOCT, NOLC1, NOM1, NONO, NOS1AP, NOSIP, NPC2, NPM1, NPM3, NPNT, NPW, NR1D1, NR1D2, NR2F1, NR4A1, NR4A2, NR4A3,
NSA2, NSUN4, NT5M, NTAQ1, NTHL1, NTMT1, NUAK2, NUCKS1, NUDC, NUMA1, NXT1, OBSL1, ODF2, OGDHL, OGFR, OS9, OSBP, OSER1, OSR2, OTUD1, OTX1, P4HA1, P4HTM, PABIR2, PABPC1,
PABPC3, PAF1, PAG1, PAIP2, PAK4, PARD3, PCMT1, PCSK9, PDCD4, PDCL, PDIA5, PDP1, PDXP, PEBP1, PER1, PFDN5, PFDN6, PHB2, PHC1, PHF13, PHF20, PHF5A, PHF7, PIAS1, PIM1,
PIM3, PIR, PISD, PJA2, PLA2G4A, PLA2G6, PLD2, PLPPR2, PMEL, PML, PNN, PNPLA8, POLD1, POLDIP3, POLR1D, POLR1E, POLR1F, POLR2H, POLR3D, POP5, POP7, PPA1, PPIA, PPM1J, PPP1CC,
PPP1R15B, PQBP1, PRELID1, PRKCH, PRKCSH, PRKD2, PRMT1, PRPF38B, PRPF4, PRRC1, PRRC2C, PRRT1, PRUNE1, PSAP, PSMG2, PTBP1, PTCH1, PTGES3, PTGR1, PTMA, PTOV1, PTP4A2, PTPN1, PTPN2, PTPN23,
PTPRM, PTPRS, PTRH2, PUM1, QPCTL, RAB11FIP4, RAB11FIP5, RAB12, RAB13, RAB14, RAB20, RAB25, RAB40C, RAB4A, RAC1, RAC2, RAC3, RALGDS, RARA, RASSF3, RASSF5, RAVER1, RBM18, RBMX2, RBX1,
RC3H1, RCE1, RCN2, RELA, RGS2, RHOA, RHOB, RHPN2, RHPN2P1, RIPK4, RND3, RNF122, RNF123, RNF24, RNF5, RNMT, RNPS1, RPIA, RPL10A, RPL11, RPL13, RPL13A, RPL14, RPL15, RPL18,
RPL21, RPL22, RPL22L1, RPL23, RPL24, RPL27, RPL27A, RPL3, RPL30, RPL31, RPL32, RPL34, RPL35A, RPL36, RPL36A, RPL36AL, RPL37, RPL37A, RPL37AP8, RPL38, RPL39, RPL4, RPL5, RPL6, RPL7,
RPL7A, RPL9, RPLP0, RPLP0P6, RPLP2, RPN1, RPS11, RPS12, RPS13, RPS14, RPS16, RPS17, RPS18, RPS19, RPS20, RPS21, RPS24, RPS25, RPS26, RPS26P11, RPS27, RPS27A, RPS28, RPS29, RPS3,
RPS3A, RPS4X, RPS5, RPS6, RPS7, RPS8, RPS9, RPSA, RPSA2, RPUSD4, RRAGD, RRAS, RRP8, RSRC2, RTF2, RTN3, RTRAF, RUBCN, RUMY1, RUMY2, RUMY3, RUMY4, SAMD1, SAMTOR, SAP130,
SAP30, SAR1A, SART1, SART3, SAT1, SCAPER, SCD, SCNN1A, SCRN2, SDE2, SDHB, SEC11A, SEC13, SEC62, SEMA4G, SERBP1, SERGEF, SET, SETSIP, SF3A2, SF3B1, SF3B2, SF3B3, SF3B6, SFSWAP,
SH3RF1, SHLD2, SIAH2, SIN3A, SINHCAF, SIRT6, SKIC2, SLC1A3, SLC25A23, SLC25A25, SLC25A26, SLC25A36, SLC25A5, SLC2A12, SLC35A2, SLC35E1, SLC38A2, SLC39A10, SLC39A7, SLC41A3, SLC6A6, SLU7, SMAD3, SMAD4, SMARCD2,
SMC5, SMYD3, SNAI1, SNAP47, SND1, SNIP1, SNRNP48, SNRNP70, SNRPA, SNRPD2, SNRPE, SNU13, SNX3, SNX5, SOCS3, SOCS5, SP4, SPACDR, SPAG7, SPATS2, SPINK2, SPINT1, SPOP, SPRY1, SPTLC1,
SPTY2D1, SQLE, SREBF1, SREBF2, SRF, SRGAP2, SRP14, SRP68, SRRM2, SRSF11, SRSF4, SS18L2, SSR2, SSRP1, ST13, ST13P4, ST13P5, STAT3, STEEP1, STIP1, STK11, STMN1, STOM, STX8, SUGP2,
SUMO2, SUN2, SYF2, SZRD1, TAF10, TAF1D, TAF5, TAGLN2, TARS2, TBC1D1, TBC1D25, TBCA, TCERG1, TCF7L2, TEAD1, TECR, TENT5A, TENT5B, TESC, TESK2, TFB2M, TGFBR3, TGM2, THOC3, THRA,
THUMPD1, TIA1, TIPRL, TLCD5, TLE1, TLE3, TM9SF4, TMCO1, TMED3, TMED4, TMED9, TMEM101, TMEM120A, TMEM158, TMEM167B, TMEM183A, TMEM183BP, TMEM205, TMEM256, TMEM40, TMEM51, TMEM53, TMEM59, TMEM9, TMEM94,
TMSB10, TMSB15A, TNFAIP3, TNFAIP8, TNFRSF21, TOB2, TOM1, TOMM20, TOMM7, TOP1MT, TPTEP2-CSNK1E, TRAF7, TRIB1, TRIM2, TRIM28, TRIQK, TRMT112, TSC22D3, TSPAN13, TSPAN3, TTC3, TTC38, TTC9C, TTF1, TUBA1C,
TUBB4B, TUBGCP4, TUFT1, TWIST1, TXN2, TXNDC5, UBA1, UBA52, UBAC2, UBALD1, UBALD2, UBC, UBE2H, UBE2O, UBE2S, UBL5, UGCG, UIMC1, UNG, UPF1, UQCC2, UQCRB, UQCRC2, UQCRH, UQCRHL,
USP19, USP2, USP39, USP42, USP43, UTP18, UTP25, VAPA, VARS2, VCPKMT, VDAC2, VPS72, WARS2, WASF2, WDR45B, WEE1, WHRN, WWOX, XAB2, XRCC6, YIF1B, YIPF2, YJU2, YKT6, YME1L1,
YPEL5, YWHAG, YWHAH, YY1, ZBTB10, ZBTB11, ZBTB18, ZBTB48, ZC3H3, ZCCHC7, ZDHHC20, ZDHHC6, ZFAND5, ZFP36, ZFP36L2, ZMAT2, ZNF217, ZNF281, ZNF296, ZNF394, ZNF408, ZNF444, ZNF449, ZNF532, ZNF574,
ZNF580, ZNHIT1, ZNRD2, ZNRF1

Gene list: PMC7682050-12864 2020 7197 MOESM8 ESM.xlsx-HCTSiRNvsHCT NT DEG down-Gene Id Common
Study: PMC7682050
